Ccl2
Mus musculus, miEAA, miRTarBase mature

microRNAs (2):
- mmu-miR-122-5p
- mmu-miR-33-5p
